LYR motif containing (LYRM)
Homo sapiens, HGNC gene groups

This family of short proteins includes proteins from the NADH-ubiquinone oxidoreductase complex I. The family includes the B14 subunit from bovine NADH-ubiquinone oxidoreductase B14 subunit, and the B22 [NDUFB9] subunit from the human enzyme. The family has been named LYR after a highly conserved tripeptide motif close to the N terminus of these proteins. References: PMID:38772414, PMID:25686363, PMID:31666358.

Identifier: HGNC group 635

Members (10):
ETFRF1, NDUFA6, LYRM9, LYRM4, LYRM1, LYRM2, LYRM7, SDHAF1, NDUFB9, SDHAF3
